Organism: Homo sapiens
Source: ChEA3 tissue library, heart
Content: genes co-expressed with the factor in samples of this tissue

Co-expressed genes (300):
ZNF426 BIRC6 ZNF551 ZNF141 ATAD2B ZNF708 SLC60A2 ERCC6L2 PUS7L ZNF254 SMAD2 ZNF451 ARFGEF1 KRABD5 BDP1 ZNF776 GDAP2 TMEM33 ZNF519 NRIP1 ZNF595 SETX CDKAL1 ZBTB8B ZNF737
ZNF780A ZNF644 ICE2 ZNF721 GPATCH2L RANBP2 CENPC FAM227A TBC1D32 SCAF8 ZNF788P ANGEL2 MYO9A ZNF483 ZNF543 MRPL42 SENP5 RAPGEF6 ZNF480 CEP350 DENND4C PIK3C3 MCM9 ZNF557 THUMPD1
BMPR1A USP6NL FAM135A ZNF28 ZNF623 ZNF805 SRFBP1 ZNF549 STK3 XRCC2 ZNF430 ZNF107 ARID2 USP8 GPATCH2 HELB ZNF714 ZBED6 ZNF460 WDFY3 ZNF81 ZNF678 AGO3 LRP6 ZNF562
MLH3 MAP3K2 UTP20 MKLN1 ZNF85 PDS5B INTS2 ZNF43 ZSCAN12 EDRF1 ZNF26 MPHOSPH9 TULP4 TTC21B LIN54 MIER3 RLF ZNF548 ESCO1 HECTD1 ZNF470 CEP192 EFCAB6 UBR5 PCDHA4
ZNF850 SACS REV3L GPALPP1 DENND11 ZNF37BP PIK3R4 GPR137C ZNF445 BTBD7 GSTCD ZNF431 KRIT1 ATM JMJD1C ZMYM4 PHLPP2 BLTP3B ZNF829 CCDC171 ATF2 DDX6 PTPRG ZNF138 CCDC88A
ZFYVE9 ZBTB1 SMAD5 UBXN7 SRBD1 AHCTF1 LMBR1 ZFYVE16 ZNF3 ZNF614 ZFP82 CNTLN METTL25 ZNF490 CEP162 ZNF527 ZNF606 CCNT2 SETD2 HSPD1P11 INO80D AL023806.1 ZFP14 TUT4 MAGI3
RBM26 NUFIP2 ZNF772 ASB3 RP11-437B10.1 ZNF250 MAP3K4 NBAS ANKRD36C DMXL2 OTULIN ZBTB8A MORC3 ICE1 MCPH1 LIFR ZNF518B ZKSCAN3 SHISA9 ANAPC1 AASDH MEIOC MAN1A2 NSD3 DDHD1
HNRNPA1P54 CEP43 ZNF790 SRD5A1 PGBD2 APC TRNT1 TCEANC2 EPC1 MTO1 CHD6 EFHC1 DYNC2H1 METTL6 ZNF329 ZNF726 ZNF91 ACVR2A NOL9 ZNF782 ZNF17 ZNF587 WRN POFUT3 SLC35A3
ZNF594 AC000367.1 VPS54 ZNF207 ZNF660 STXBP4 TLK2 MYCBP2 ANKRD36 ZNF44 TMED8 ZNF616 MFAP3 ZNF552 ZNF429 SMG1P3 ZNF793 WDR17 ZNF627 ALG9 ZNF546 SPICE1 SLC38A9 WDR35 STAG1
BLTP1 DICER1 ZNF510 APAF1 FANCC ZBTB10 ZNF273 AKR1B15 POMK RP11-9J18.1 MAPK8 ZNF674 KLRD1 LIN7C GS1-124K5.2 ZSCAN29 NCBP1 ZNF101 ZNF625 NUP155 GXYLT1 NIPBL ZNF33A CNKSR3 ZNF669
SPG11 ZMYM1 VIRMA MBD5 LATS1 TRPM7 SPATA6 MDM4 RUFY3 ZBTB35 U2SURP POLK N4BP2 INVS GPLD1 SCAF11 EIF4B CEP152 TMEM212 CHD9 ZDBF2 GEN1 LTN1 MTPAP VCPIP1
MIB1 CCDC30 GK5 ABRAXAS1 TPR TNKS USP45 SMC5 SPATA6L ZNF836 GIGYF2 ATF7IP ELF2 SUDS3 SLC5A3 TASOR RBAK ZNF507 ZNF35 TAF2 CTCFL HAUS6 TPP2 KDM5A PDE6A

Transcription factor: ZNF268 (zinc finger protein 268)
